negative regulation of acute inflammatory response
Homo sapiens, Harmonizome dataset GO Biological Process Annotations

Any process that stops, prevents, or reduces the frequency, rate, or extent of an acute inflammatory response. (Gene Ontology, GO_0002674)

Link: http://amigo.geneontology.org/amigo/term/GO:0002674
Set type: biological process
Association: gene-biological process associations from curated gene annotations
Measurement: association by literature curation

Genes (11):
- GSTP1 (glutathione S-transferase pi 1)
- IL4 (interleukin 4)
- PPARG (peroxisome proliferator activated receptor gamma)
- ADORA1 (adenosine A1 receptor)
- ADCYAP1 (adenylate cyclase activating polypeptide 1)
- SELENOS (selenoprotein S)
- NLRP3 (NLR family pyrin domain containing 3)
- ASH1L (ASH1 like histone lysine methyltransferase)
- APCS (amyloid P component, serum)
- IL20RB (interleukin 20 receptor subunit beta)
- INS (insulin)
